Gardner syndrome
Homo sapiens, Enrichr library Rare Diseases GeneRIF Gene Lists

Set type: genes associated with a disease
Resource: https://www.ncbi.nlm.nih.gov/gene/about-generif

Genes (52):
ABCA1, ADGRV1, APC, APLNR, ATR, CHEK1, CHRDL1, CLRN1, COL18A1, CTBP1, CTNNB1, DICER1, EPO, EZH2, FGFR2, FOSL1, GALNT12, GJA1, GJB2, GJB3, GJB6, GOSR2, HBB, HRAS, HUWE1,
IGF2R, IGSF1, KCND2, L1CAM, LMNA, LRBA, MT-TS1, MUTYH, MYO7A, NF1, NR4A2, NSD1, OFD1, PCDH15, PRPS1, PRRT2, SCN1A, SLC26A4, SLC26A5, STAT3, TBC1D24, THOC2, TNF, TP53, UPF3B,
USH2A, ZBTB20
